Set: NUAK1
Species: Homo sapiens
Database: Harmonizome dataset Kinase Library Serine Threonine Kinome Atlas
Description: NUAK family, SNF1-like kinase, 1.  (NCBI Entrez Gene Database, 9891)
Set type: kinase
Association: substrate-kinase associations from high-thorughput phosphoproteomics data
Measurement: protein phosphorylation by PSPA

Genes (100):
CEP57, ARHGEF17, SLC20A2, SLC20A1, RPL27A, MATR3, PDZD7, SBNO1, ZDHHC5, RPTOR, ZNF462, TRPV1, ATF1, TLK1, CDK17, TBC1D4, UBE2O, LARP1, TBC1D22B, KIF27, NEB, ISCU, EIF4G2, EIF4G1, PKP3,
LYST, RABEP1, NAV1, RASAL2, MTFR1L, TATDN2, ARHGAP15, MSH2, FOXK2, KIAA1614, SLC18B1, RPL13, PRKCQ, CERT1, PITPNM3, HMGCR, MADD, SEMA6A, DOP1A, RBBP6, MLLT10, RAB11FIP1, SH3PXD2A, SP140, JRK,
DLGAP4, PCDH12, CHERP, KCNN3, DRD3, SGPL1, APBB2, ATAD2, RIMS1, RIMS2, GRK4, TIPE2, MAP3K20, TRAK1, CAMKK1, GGA2, SHANK2, SHANK1, PLCD3, KLC2, KLC4, NUMBL, RBM28, TRAK2, SYNE2,
SYNM, PPP1R12A, TSC1, NUMB, PFKFB2, PPP4R4, MAST2, SSH3, NET1, KDM5C, SPHK2, PRKAR1B, PIK3R1, CARD11, RARG, GABRB1, GABRB3, CUX1, RND3, TFAP2A, BMX, CCDC88B, FNIP1, DDX39A, CREB1
